Gene set: diplotene region organization variant WBPhenotype:0001950
Species: Caenorhabditis elegans
Database: WormEnrichr library RNAi Phenotypes WormBase 2018
Set type: genes associated with a phenotype

Genes (200):
abcf-1, act-1, act-3, act-5, ani-2, apb-1, arf-1, arf-5, arp-11, atad-3, atp-1, atp-2, atp-3, atp-4, atx-2, byn-1, C05C8.7, C37C3.2, C47G2.3, ccm-3, cct-1, cct-5, cct-6, chc-1, cmd-1,
col-131, copa-1, copb-1, copb-2, copd-1, copg-1, copz-1, cyc-2.1, dars-1, dyn-1, E03H4.8, eef-1G, egg-3, egl-45, eif-1, eif-2Bdelta, eif-2gamma, erfa-3, F01G10.9, F49C12.12, F59C6.12, fars-1, fib-1, gbf-1, gck-1,
ggtb-1, gld-1, glp-4, hmgr-1, hmgs-1, hrpr-1, hsp-4, ifg-1, ima-3, imb-3, inx-14, kars-1, kdp-1, lars-1, let-607, let-70, let-711, lin-3, lin-41, lpd-2, lpd-7, mdt-17, mog-7, mrps-10, mup-2,
nars-1, ndab-2, ndub-10, ned-8, nhr-112, npp-7, orai-1, paa-1, pas-6, pat-10, pat-3, pat-4, pbs-1, pbs-5, perm-5, pes-8, pigb-1, plc-3, plrg-1, pod-1, prp-4, prp-8, puf-11, puf-3, rab-11.1,
rab-11.2, rab-5, ran-1, rbx-1, rei-2, rhgf-3, ribo-1, rike-1, rme-8, rpb-11, rpb-2, rpc-2, rpc-25, rpl-10L, rpl-11.1, rpl-11.2, rpl-14, rpl-18, rpl-18A, rpl-19, rpl-21, rpl-22, rpl-23, rpl-23A.2, rpl-24,
rpl-3, rpl-30, rpl-35, rpl-36, rpl-36A, rpl-4, rpl-5, rpl-6, rpl-7, rpl-7A, rpl-8, rpl-9, rplp-0, rpn-1, rpn-2, rpn-3, rpn-7, rps-11, rps-12, rps-13, rps-14, rps-16, rps-17, rps-18, rps-2,
rps-21, rps-24, rps-28, rps-29, rps-3, rps-6, rpsa-1, rrsr-1, sar-1, sec-12, sec-23, sec-24.1, sec-61.A, sftb-1, skp-1, sly-1, smgl-1, snap-1, snap-29, snr-4, snr-6, spcs-2, spcs-3, spg-7, spk-1,
stt-3, syf-3, syx-4, T01C3.11, T07A9.14, timm-23, tomm-40, tost-1, ttr-14, uba-1, ubq-1, unc-32, utp-14, vha-1, vha-12, vha-13, vha-14, vha-19, vha-4, vha-9, wee-1.3, Y32G9B.1, Y54G2A.15, Y57E12AL.6, Y73B3A.18
